Organism: Homo sapiens
Source: Harmonizome dataset GO Cellular Component Annotations 2023
Set type: cellular component
Association: gene-cellular component associations from curated gene annotations
Measurement: association by literature curation

Genes (54):
- ATAD1 (ATPase family AAA domain containing 1)
- MGST1 (microsomal glutathione S-transferase 1)
- SLC27A2 (solute carrier family 27 member 2)
- MAVS (mitochondrial antiviral signaling protein)
- PEX1 (peroxisomal biogenesis factor 1)
- PEX11G (peroxisomal biogenesis factor 11 gamma)
- PEX2 (peroxisomal biogenesis factor 2)
- FAR1 (fatty acyl-CoA reductase 1)
- PEX11B (peroxisomal biogenesis factor 11 beta)
- PEX5 (peroxisomal biogenesis factor 5)
- GNPAT (glyceronephosphate O-acyltransferase)
- AGPS (alkylglycerone phosphate synthase)
- MAP2K2 (mitogen-activated protein kinase kinase 2)
- AOC1 (amine oxidase copper containing 1)
- PEX5L (peroxisomal biogenesis factor 5 like)
- HMGCR (3-hydroxy-3-methylglutaryl-CoA reductase)
- PEX16 (peroxisomal biogenesis factor 16)
- ACBD5 (acyl-CoA binding domain containing 5)
- DHRS4 (dehydrogenase/reductase 4)
- ABCD3 (ATP binding cassette subfamily D member 3)
- MPV17 (mitochondrial inner membrane protein MPV17)
- SLC25A17 (solute carrier family 25 member 17)
- PEX26 (peroxisomal biogenesis factor 26)
- PEX7 (peroxisomal biogenesis factor 7)
- IMPDH2 (inosine monophosphate dehydrogenase 2)
- PEX3 (peroxisomal biogenesis factor 3)
- PEX6 (peroxisomal biogenesis factor 6)
- PEX11A (peroxisomal biogenesis factor 11 alpha)
- ABCD1 (ATP binding cassette subfamily D member 1)
- TRIM37 (tripartite motif containing 37)
- PEX13 (peroxisomal biogenesis factor 13)
- DECR2 (2,4-dienoyl-CoA reductase 2)
- DHRS7B (dehydrogenase/reductase 7B)
- PEX10 (peroxisomal biogenesis factor 10)
- FIS1 (fission, mitochondrial 1)
- PEX12 (peroxisomal biogenesis factor 12)
- PEX19 (peroxisomal biogenesis factor 19)
- PJVK (pejvakin)
- PXMP2 (peroxisomal membrane protein 2)
- PECR (peroxisomal trans-2-enoyl-CoA reductase)
- FAR2 (fatty acyl-CoA reductase 2)
- CAT (catalase)
- PEX14 (peroxisomal biogenesis factor 14)
- PXMP4 (peroxisomal membrane protein 4)
- NBR1 (NBR1 autophagy cargo receptor)
- TTC1 (tetratricopeptide repeat domain 1)
- USP30 (ubiquitin specific peptidase 30)
- ABCD4 (ATP binding cassette subfamily D member 4)
- ALDH3A2 (aldehyde dehydrogenase 3 family member A2)
- RAB8B (RAB8B, member RAS oncogene family)
- ABCD2 (ATP binding cassette subfamily D member 2)
- GDAP1 (ganglioside induced differentiation associated protein 1)
- PNPLA8 (patatin like domain 8, phospholipase A2)
- HSD17B4 (hydroxysteroid 17-beta dehydrogenase 4)

Gene set: microbody membrane
The lipid bilayer surrounding a microbody. (Gene Ontology, GO_0031903)
Link: http://amigo.geneontology.org/amigo/term/GO:0031903
